Organism: Dictyostelium discoideum
Source: Gene Ontology annotations
Aspect: biological process
Evidence codes: IDA direct assay; IEA electronic annotation

Genes annotated directly (2):
- CRTF: involved in, IDA (has input UniProtKB:P13773) PMID:11493573
- gtaC (GATA zinc finger domain-containing protein 3): involved in, IDA (has input csaA) PMID:24653039

Genes annotated directly: involved in, IEA (41):
DDB_G0272054 DDB_G0275333 DDB_G0277941 DDB_G0278015 DDB_G0278963 DDB_G0280079 DDB_G0280797 DDB_G0286135 gtf2h1 gtf2h2 hira ino80 lin9 mybE rbbB rpa1 rpa12 rpa2 rpa43 rpa49 rpa5 rpb1 rpb10 rpb11 rpb12
rpb2 rpb3 rpb5 rpb6 rpb7 rpb8 rpb9 rpc1 rpc11 rpc19 rpc2 rpc25-1 rpc25-2 rpc5 rpmA tcea1

Further genes annotated to more specific terms (113):
- adrm1-1 (adhesion regulating molecule family protein)
- adrm1-2 (adhesion regulating molecule family protein)
- bdp1 (myb domain-containing protein)
- brf1 (TATA box-binding protein-associated factor, RNA polymerase III, subunit 2)
- cdc73 (RNA polymerase II complex component)
- cdk7 (CDK family protein kinase)
- ctr9 (RNA polymerase II complex component)
- cycH (hypothetical protein)
- DDB_G0268660 (DNA2/NAM7 helicase family protein)
- DDB_G0268662 (DNA2/NAM7 helicase family protein)
- DDB_G0268914 (hypothetical protein)
- DDB_G0268924 (hypothetical protein)
- DDB_G0268982 (hypothetical protein)
- DDB_G0269460 (hypothetical protein)
- DDB_G0269992 (hypothetical protein)
- DDB_G0271438 (hypothetical protein)
- DDB_G0271458 (hypothetical protein)
- DDB_G0271468 (hypothetical protein)
- DDB_G0271754 (hypothetical protein)
- DDB_G0272460 (hypothetical protein)
- DDB_G0272871 (hypothetical protein)
- DDB_G0273231 (hypothetical protein)
- DDB_G0273679 (hypothetical protein)
- DDB_G0274399 (DNA2/NAM7 helicase family protein)
- DDB_G0274687 (hypothetical protein)
- DDB_G0274953 (hypothetical protein)
- DDB_G0275091 (hypothetical protein)
- DDB_G0275113 (hypothetical protein)
- DDB_G0275127 (hypothetical protein)
- DDB_G0276189 (hypothetical protein)
- DDB_G0277685 (hypothetical protein)
- DDB_G0278945 (hypothetical protein)
- DDB_G0279179 (hypothetical protein)
- DDB_G0279251 (RmlC-like cupin family protein)
- DDB_G0279565 (hypothetical protein)
- DDB_G0280209 (hypothetical protein)
- DDB_G0280285 (hypothetical protein)
- DDB_G0280913 (hypothetical protein)
- DDB_G0281521 (AAA ATPase domain-containing protein)
- DDB_G0284241 (proteasome component region PCI domain-containing protein)
- DDB_G0285243 (hypothetical protein)
- DDB_G0285493 (hypothetical protein)
- DDB_G0285635 (hypothetical protein)
- DDB_G0286199 (hypothetical protein)
- DDB_G0286613 (14-3-3 family protein)
- DDB_G0288663 (hypothetical protein)
- DDB_G0288665 (hypothetical protein)
- DDB_G0289529 (hypothetical protein)
- DDB_G0289573 (hypothetical protein)
- DDB_G0289587 (hypothetical protein)
- DDB_G0290591 (winged helix DNA-binding domain-containing protein)
- DDB_G0293830 (hypothetical protein)
- dr1 (hypothetical protein)
- drap1 (hypothetical protein)
- elof1 (elongation factor 1)
- gtf2a1
- gtf2a2
- gtf2b
- gtf2e1-1
- gtf2e1-2
- gtf2e2
- gtf2f1
- gtf2f2 (TFIIF subunit)
- gtf2h3
- gtf2h4 (TFIIH subunit)
- gtf2h5
- gtf3c5
- ints1 (integrator complex subunit 1)
- ints11 (RNA-metabolising metallo-beta-lactamase domain-containing protein)
- ints2 (integrator complex subunit 2)
- ints3 (integrator complex subunit 3)
- ints4 (HEAT repeat-containing protein)
- ints6 (initiation factor eIF-4 gamma middle domain-containing protein)
- ints7 (armadillo-like helical domain-containing protein)
- ints9 (integrator complex subunit 9)
- leo1 (RNA polymerase II complex component)
- med11 (hypothetical protein)
- med15 (hypothetical protein)
- med16 (hypothetical protein)
- med18 (hypothetical protein)
- med19 (hypothetical protein)
- med20 (hypothetical protein)
- med27 (hypothetical protein)
- med28 (hypothetical protein)
- med29 (hypothetical protein)
- med9 (hypothetical protein)
- mnat1 (CDK-activating kinase assembly factor MAT1)
- mybL (hypothetical protein)
- paf1 (RNA polymerase II-associated factor 1)
- pcf11 (ENTH domain-containing protein)
- repB
- repD
- rpb4 (DNA-directed RNA polymerase II subunit 4)
- rpc34 (RNA polymerase III subunit)
- rpc4 (RNA polymerase III subunit)
- rpc9 (RNA polymerase III subunit)
- set1 (SET domain-containing protein)
- spt16 (FACT complex subunit SPT16)
- spt4
- spt5
- spt6 (SH2 domain-containing protein)
- taf1 (HAF group protein)
- taf11 (TFIID subunit)
- taf12 (TFIID subunit)
- taf13 (TFIID subunit)
- taf2 (TFIID subunit)
- taf5 (TFIID subunit)
- taf6 (TATA-binding protein-associated-factor)
- taf7 (TFIID subunit)
- taf9 (TFIID subunit)
- tbpA (TATA-binding protein)
- TFIIIC3
- wdr5 (WD40 repeat-containing protein)

GO term: DNA-templated transcription
The synthesis of an RNA transcript from a DNA template.
Identifier: GO:0006351
Synonyms: DNA-dependent transcription; transcription, DNA-dependent; transcription, DNA-templated
Parent terms: is a RNA biosynthetic process; part of gene expression
Child terms with annotated genes: DNA-templated transcription initiation (69); DNA-templated transcription termination (18); DNA-templated transcription elongation (23); transcription by RNA polymerase I (17); transcription by RNA polymerase II (105); transcription by RNA polymerase III (33); mitochondrial transcription (1); mRNA transcription (1); snRNA transcription (6); rRNA transcription (5); tRNA transcription (5)
